component
Homo sapiens, Harmonizome dataset GeneRIF Biological Term Annotations

Set type: biological term
Association: gene-biological term associations from literature-supported statements describing functions of genes
Measurement: association by literature curation

Genes (1275):
GLI1, SERPING1, DTNBP1, ARHGEF2, IL2RA, PDGFB, NID1, RAD21, SEPSECS, ERLIN2, C3, GRB10, WASF2, ACACA, PTK7, TRAK1, CYP3A4, NEWENTRY, STAT6, RAB1B, HPS3, MX1, BECN1, XDH, HLA-DQB1,
GET3, PAXX, EXOC7, H2AZ1, CHRNA7, BEST1, ABL1, IQGAP1, DSG1, MED1, CASP10, SP100, EEIG1, MED13L, APOE, RAD9A, RHOG, ENG, NSF, SHARPIN, TEFM, C4BPA, TXNDC12, WWC1, BPIFA1,
VAMP7, ORAI1, NLRX1, SMARCA2, PIGR, FCN3, C8A, CXXC1, STAT4, DCDC2, KISS1, PRR5, GABRA1, CYP2C9, CDC42, CNTF, DDX20, RAD50, ACE, MAOB, ADRB2, ABCA12, PLA2G4A, TERF2, TEP1,
SLC6A2, GATA3, DNM1, MAP3K10, CARD9, MAPKAPK2, CASP3, RSL1D1, IRF2BP1, TRPC1, HNRNPUL1, PPP1R1B, LANCL2, RAD17, CLOCK, ITGAV, SPAG5, IRF1, LRP5, CCL3L1, GPAM, TAOK1, UBL4A, MEF2D, SMAD4,
HDAC6, PNPLA3, LRRK2, APOA1, SWAP70, NOS2, RASGRF2, ENPEP, CNMD, STXBP2, FCN2, TMEM9, PSMC3, COL25A1, HIF1A, VCAM1, CTNND1, LAMB2, HCFC1, EIF2S1, EXOC2, SPATA9, PTK2B, CCNA2, UHRF2,
SLC10A2, GABRR1, MATN2, CSH1, SHH, NOD1, SUPT6H, MLH1, TNFRSF1A, DGCR8, NKX2-1, PLK1, IL7, FKBP4, NUFIP2, RHOA, IFNG, RFFL, WEE1, SNTN, CHD3, ARAP3, AIMP1, RNF169, RUNX3,
CNOT2, NCMAP, HNRNPL, ORC4, MALT1, ITGA5, CHRNB2, MIA2, SPARC, WDR82, IL23R, ADK, PI4K2A, NFKB2, POU2F2, MMP2, CLSPN, SP1, ANK1, SLC29A2, TBK1, UBE2B, MSR1, SUDS3, TARDBP,
GLRX3, ITGB3, BTRC, APOA5, ICMT, CLMP, PRKN, FLI1, CYBA, SGCG, SEC31A, FOXP2, LOC643387, ATR, EGFR, MAPK1, MED8, SPDL1, RAC1, GDI1, GAB2, RBM14, GIT1, AURKA, HTR2A,
DIXDC1, POSTN, LOC100422561, GAPDH, TMEM147, MAVS, KCNK9, BCL2, INTS13, TRIP12, MAD2L1BP, ABCA4, TRPC4, EXOSC5, TRPC5, CARD11, CD163, FBXO31, SORL1, MPRIP, MAP1LC3A, SOCS1, WFDC2, WDR83, PRKRA,
DISC1, E2F4, WDR35, HP, LEPR, TADA3, XRCC6, LOXL1, FCAR, BMX, NR3C1, ATP7B, CREB1, F2RL1, MSH6, NFE2L2, KRT18, SUPT16H, THAP11, BCL10, EDC4, CHMP2B, DVL2, CCNB1, STX16,
STX1A, MIR449A, CHD4, CXCL8, IRF5, MT3, PSMA7, SETMAR, IFNB1, TOP2A, ZCCHC17, BLOC1S2, UBXN1, MUC16, AURKB, GPR143, BANF1, FLT3, YBX3, SDC4, BRCA1, BCL2L1, CENPW, CD151, DMD,
NR1D1, MUC2, NRXN1, C1QA, EIF4G1, FMN2, PNPLA2, SST, CDK5RAP3, KIAA0319, SNAI1, HLA-DRB1, SPAST, BCAP31, ITGB2, TNFAIP3, KLF15, ANG, PRKDC, LRSAM1, AHR, KDM5A, CAV1, IRAK2, CTCF,
LMNB1, DBT, PRMT1, VPS51, CLDN16, LOXL4, PRDM1, TXN, VIP, NOS3, AQP5, DAB1, SUZ12, F2R, MTOR, MYO1E, SPOCK2, ODF2, STX8, KLKB1, RIF1, HSPG2, PARD3, APP, COL6A6,
KIF18A, EGLN2, CDC25B, ARPC2, COL18A1, UBE3A, BMP7, RACK1, PI4K2B, F3, COL4A1, NDUFA13, ASAP1, CRP, CD99, TERC, SCG3, CD14, DDX5, CCND1, IPO7, SINHCAF, VPS28, RBPJ, IL6R,
FLNA, GALNT6, KDR, LTF, BLM, SKP2, TCEA1, TEX14, MIR128-1, CSF2, TJP1, IFNA2, RIMS1, IL2, C5, ATP2A2, AJUBA, PAN2, IL17A, OSTF1, TMPRSS2, RELN, MIR181B1, CDC45, ZNF804A,
SEC23A, MPL, MIB2, TLR4, UBR2, CHRNA4, INSR, RNF144B, KDM1A, LRRC4C, NSD3, HLA-DMB, IL7R, IGBP1, AGRN, STAT1, PRKD3, ETS1, DNAH7, NFKBIZ, TMEM102, CLCN3, LDB1, UBXN6, WTAP,
SIRPA, SETD1A, NEXN, LEP, HLA-C, EPOR, NFKB1, NCKAP1L, IDO1, TGFBR3, DNAJC13, MEF2B, UTS2, SOS1, CCSER1, RAG2, VKORC1, PPARD, TACR1, ACTN1, NR1H3, KPNA2, IKBKG, FXN, DGKH,
SALL4, LILRB1, CCNE1, NR1H4, SPC24, HOXA10, UBR1, MIB1, FOS, DDB1, DYRK1A, YBX1, RXRA, ANK2, GHRL, JAM3, LPXN, ERBB2, PTCH1, VASP, IL4, ROBO1, OR1D2, PUM2, ADRB1,
NCK2, FOXO1, GTF2H1, IL2RG, TWIST1, CDT1, BIRC3, CLEC14A, SCGB1A1, ABI2, MKNK1, ERN1, GDNF, CRISP2, BCL6, PREX2, FBN1, NPM1, CNOT3, PMAIP1, HMGB1, FANCB, HPS5, MED12, ACHE,
KLF5, DCUN1D5, USO1, CLIP3, NPTX2, MIR219A2, MS4A1, VTN, LASP1, TNFRSF4, FASTKD3, ASXL1, SCN5A, NLRP2, BST1, KCNE1, CCL16, RUVBL1, DSC3, PDGFC, PRKAA2, PSCA, RALB, XRCC5, TMED10,
RIGI, PPP1R10, RIOK3, PLEKHM3, PPP1R15A, HLA-B, CEBPB, PDGFA, NAA50, SPN, VDR, DRD3, TAF7, MMRN2, LPA, CDKN1B, KIN, CXCR2, CSPG5, MKI67, CMIP, GRN, DCTN4, UVRAG, GEMIN8,
CRYAB, RPS3, POU5F1, AFG3L2, MOB1A, NAMPT, USP17L2, DAZAP1, CCL2, TRIM5, CEMIP2, NDOR1, CD247, IGF1R, FKRP, RNF31, ANO6, CXCR4, PLEKHA7, LGALS9, TRPV6, CASP8, SMARCB1, CBX1, VPS35,
CHUK, PTPN6, LYL1, STRAP, MET, CLEC9A, TXNRD1, YY1, BCAM, MMP1, S1PR1, ADCY3, NR5A1, VAV1, ITGAM, PTX3, HSP90AA1, LTK, VPS72, RASL10B, CANX, EPAS1, SYVN1, MRGBP, PCM1,
EEF1A1, VEGFA, CSNK2A1, NLRP5, CALB2, GNAI3, TARS3, KLK14, SLC30A8, NUP62, FGF2, APH1B, DNAJC3, FLNC, BST2, CDK2, FCGR3B, CIAO3, APLF, TESPA1, STARD4, DICER1, DBN1, TCAP, SLC23A2,
DACT2, SLURP1, KCNH2, MIR200B, PPM1D, TLE1, MAFK, ASH2L, ATM, CLCN1, OSR1, GNAL, SLC7A10, GRB7, LGALS3, ARHGEF18, FOXA1, KEAP1, NCSTN, SNCA, TNFSF11, CTNNB1, F9, TXNDC2, FOXP3,
SF3B1, USP22, RANBP2, MIR99B, AIF1, HLA-DQA1, VHL, RARA, GFRA1, CACNA1G, PGR, RUNX1, ITGA1, CDH1, SBNO2, RAD23A, CDC25A, BACE1, BMP2, MICU2, ADAM15, RIPK3, ARF6, NUMA1, HRK,
MAPK14, MEN1, EZH2, GBP1, ABCG2, KALRN, PSMG3, KCNK3, HSF1, UFM1, SAR1A, ORC1, PLAU, PRKCE, MUC1, RPSA, GEMIN6, TP53I3, AHSG, SRCAP, MUTYH, ABCB1, WASH6P, SH3GLB1, PPARG,
PSMC3IP, CRNN, PIK3C3, MAS1, SUV39H1, GNA13, CAMP, NEBL, STUB1, REL, TERF1, KAT5, DEFB1, SH3KBP1, NF1, CRY1, ESR1, TRAF6, GC, EP400, PKD2, NDC80, CAPN2, HAS3, PRNP,
RHBDF1, RELA, NCF1, CEP57, UBIAD1, MCM10, DPP10, RNF11, TTN, TYRP1, DROSHA, URI1, PARD6G, MUC19, SOCS2, TAF6L, SMDT1, RPS6KB1, GP6, IRAK4, IL23A, P2RX4, CREM, ISCA1, CFTR,
MYC, DKC1, TRAPPC11, POLB, CTC1, ACVR2A, BCAR1, COL16A1, PIBF1, PDZD7, PMEL, LIPH, EHD3, PTPN11, AKAP13, DCTN2, AGO2, COL17A1, CAVIN2, HVCN1, LCN2, E2F3, CENPT, MIR181A1, HSPD1,
CLU, MAPT, PPARA, MARK4, PARG, FAAP100, TGFB1, STAMBP, MPZ, IGF1, C9orf72, GPX1, CBX3, DLD, SEC24C, TOP1, PRSS23, MBL2, CDK4, HAMP, SDC1, TOP2B, VCP, CD44, HUS1,
TRMU, NEDD1, NPPB, CYBB, ABI1, TAC1, NLRC5, HTR2C, ITCH, BRD4, TP53, VAT1, CCM2, C1R, KRAS, XBP1, MAOA, FBLN5, MICOS10, DTL, MUM1, SLC8A1, NUF2, CUL4B, TMEM109,
AKT1, ELK1, PDE4D, MIR26A1, TNFRSF1B, B2M, PALLD, IL2RB, HRNR, ST13, NUTM1, COMT, DNMT1, MEF2A, SRRM1, CCAR1, NPAT, PLG, RAF1, BMP4, NCF1C, RALA, SPEN, GFAP, TRPV1,
TM2D1, DEFB4A, MERTK, NTRK2, CLDN1, MTM1, ESR2, HTT, STX4, RB1, NOD2, LEF1, CD2AP, RGS10, ERCC6, PPM1A, SYNPO, APOOL, GRAP, HAVCR1, CR2, SYK, PLVAP, NDUFAF1, BRAF,
HGS, CARD8, KIT, SYNCRIP, TRPM2, PJA2, VCL, AKR1C3, SRSF2, CD34, AGAP3, F2, IL18, MIR31, CD4, FZR1, APC, AIRE, TPT1, TFAM, DBNL, MLKL, SHANK3, KRT1, NOX1,
IL1B, TRPC6, MME, SLIT1, BAD, GEMIN7, FERMT1, ACO1, SLC6A3, PARP4, MUC4, GEMIN5, CEBPA, EIF4A3, MCM2, GSK3B, CPB2, CALCRL, DRD2, CBX8, MBD2, BAG6, C4A, RAD1, HLA-A,
RAB32, C9, SMURF1, WASHC2C, OLFM4, IDH1, ADORA2B, CUL4A, DNMT3B, THOC5, USF1, ANAPC1, KIF23, F8, PRKAG3, ANKRD30A, DMBT1, CRHR1, C5AR1, IMPG2, CLK2, ENTPD1, PRR5L, CCNL2, PTPN21,
PTPN1, PREX1, ADRM1, RETN, MMP9, CASP8AP2, RAB8A, TUBG1, CRH, PI3, CYP2R1, HTR2B, ISG15, PTGS2, SFTPC, WDR77, PAK1, TSG101, MTUS1, AGER, PACRG, SORT1, BMAL1, SRXN1, AKR1B10,
TRIM56, MICU1, ANO1, SNAI2, ITGAX, GPLD1, SLC6A4, MCRS1, DOCK4, MAD2L1, GRK2, GYS1, CYP2E1, FUT1, MSL2, PDIA3, SYNE1, CFH, CLPP, E2F2, GCOM1, DRD4, TP63, SULT1A1, MIR210,
PLAUR, KAT8, GMCL1, SMAD2, TRPM4, CDK11B, RPTOR, C2, NUS1, FYN, FDX2, PML, EPHB4, FN1, LIMS1, KSR2, RGS14, CRY2, MIR17HG, SIVA1, DDIT3, RAB27A, GGT1, HPSE, TINF2,
EPO, EP300, MEGF10, BIRC5, LRRC39, TTC21B, CDK1, GRB2, GAB1, DIS3L2, WAS, BGN, APBB1IP, RAD51, CDKN2A, MDM2, IMMT, COL1A1, FAS, GTF2B, JDP2, SPC25, NLRP3, OSTC, SERBP1,
PCK2, TNFRSF13C, TTLL5, FGG, SRC, MINK1, CDK9, APH1A, ALB, NPHS1, AUTS2, PIP5K1C, PHACTR1, RNU4ATAC, STAM2, RLN3, RAB7A, KCNA5, UBE2G2, TAPBP, BDNF, TNKS, HPS1, ILK, RLN2,
MIR21, PLK3, TAF1, GADD45A, NGF, PIAS3, ZAP70, MAP3K14, SP110, CAMK4, HNRNPK, AIM2, LRRC45, STIL, EVI5, LAMA5, ITGB1, INHA, VPS37C, PSEN1, PRKCZ, ALG2, RAB23, HDAC1, POT1,
FBXW7, TP53BP1, PKHD1, TNFSF4, TERT, NETO1, RIPK2, ABCA1, NEK2, NF2, MFAP5, SVIL, SULT2A1, FGF4, MCM8, CHRM2, SLC22A1, MLXIPL, PPP3R2, TNRC6A, LMO2, DIO2, MAPK3, HLA-DRB4, TSC22D1,
LACRT, MIF, P2RX1, TLR3, PRKCSH, MED15, METTL17, PYCARD, KHSRP, BBC3, SEC23IP, OSM, AKAP1, TNFRSF11A, MFF, WASHC1, NFE4, CHTOP, MVP, VIM, PARP1, CEP83, SNX27, ACE2, POU4F1,
LMOD1, PSMD4, THBS1, GH1, IL19, MEF2C, CGA, APOL1, MRE11, DNAAF4, HMGCR, CAPN3, SEC31B, APOC2, HPS4, VCAN, PSMA1, NRAS, ADCYAP1, SON, TRPV2, WNT5A, YWHAZ, PRKCA, IL6,
FGFR1, HNRNPA2B1, CD7, STAT3, CDC37, JKAMP, NOP53, SAT2, GZMB, LMNB2, ITGA2, C7, SLPI, HPS6, EED, GORASP2, CTR9, ADH7, ARHGEF7, DYSF, RICTOR, RAMAC, RTN4, S100A6, S100P,
ADIPOQ, AR, SMPD3, APBA1, NUCLEOLIN, MIR101-1, GLS, MGMT, WT1, KHDRBS1, TGM2, SNAP25, ADGRG1, RBM28, CELF1, KCNMA1, PLEC, TRRAP, WDR46, AKAP17A, PTEN, STIM1, MSH2, CCS, NOLC1,
RCAN1, ERCC6L, DPP6, CFLAR, PSAP, SOX2, CHEK2, CDR2, WRN, GSTP1, SAR1B, MAPK8, ST14, TRPM6, TLN1, UNC13D, TTR, NID2, TOMM22, UBE2V1, SLC41A1, PON1, BMPR2, PLAT, CSNK1D,
PELP1, ECM1, CNOT1, ZNF143, APCS, CUTA, PSTPIP1, TLR2, NCK1, EGF, PSENEN, WNT1, RIPK1, CCL5, KCNQ1, NEDD4, NUP98, FABP5, GET4, ABCA7, SEMA3A, TNF, FHL1, HRAS, PTBP1,
PLCG1, ARID1A, SLC39A7, UXT, MUC5AC, PGRMC1, MKKS, NRBF2, UBR5, SAFB, YWHAE, PEBP1, PEA15, DNAJA3, FABP4, GOLGA1, PER2, WASF1, SLAIN2, PTK2, KIF17, CDKN1A, PPARGC1A, ABI3, IL9
